PSAMMAPLIN A
Homo sapiens, DGIdb

Targets (13):
- HDAC1 (histone deacetylase 1): DTC
- HDAC10 (histone deacetylase 10): DTC
- HDAC11 (histone deacetylase 11): DTC
- HDAC2 (histone deacetylase 2): DTC
- HDAC3 (histone deacetylase 3): DTC
- HDAC4 (histone deacetylase 4): DTC
- HDAC5 (histone deacetylase 5): DTC
- HDAC6 (histone deacetylase 6): DTC
- HDAC7 (histone deacetylase 7): DTC
- HDAC8 (histone deacetylase 8): DTC
- HDAC9 (histone deacetylase 9): DTC
- PPARG (peroxisome proliferator activated receptor gamma): DTC
- SIRT1 (sirtuin 1): DTC
